HOMEZ (homeobox and leucine zipper encoding) (part 4 of 4)
Homo sapiens, GTRD 20.06

Method: at least one ChIP-seq meta-cluster of the factor in the promoter, -1000 to +100 bp from the transcription start site

Bound genes, continued:
RGS20, RGS3, RGS5, RHBDF1, RHBG, RHCE, RHEBL1, RHNO1, RHOA, RHOB, RHOBTB3, RHOC, RHOF, RHOG, RHOJ, RHOT1, RHOT2, RIBC1, RIC1, RIDA, RIF1, RILP, RIMKLA, RIMOC1, RINT1,
RIOK1, RIOK2, RIOX1, RIPK2, RLF, RLIM, RMDN1, RMDN2, RMDN3, RMI2, RMND5A, RMP24, RMP64, RN7SK, RN7SKP130, RN7SKP152, RN7SKP175, RN7SKP193, RN7SKP2, RN7SKP92, RN7SL1, RN7SL160P, RN7SL2, RN7SL3, RN7SL346P,
RN7SL353P, RN7SL513P, RN7SL521P, RN7SL525P, RN7SL621P, RN7SL635P, RN7SL681P, RN7SL736P, RN7SL788P, RN7SL832P, RN7SL88P, RNA5SP146, RNA5SP19, RNA5SP21, RNA5SP237, RNA5SP283, RNA5SP40, RNA5SP477, RNA5SP60, RNASE11, RNASE4, RNASEH1, RNASEH1-DT, RNASEH2B, RNASET2,
RND2, RND3, RNF10, RNF103, RNF103-CHMP3, RNF11, RNF111, RNF114, RNF115, RNF122, RNF123, RNF128, RNF13, RNF130, RNF139, RNF139-DT, RNF14, RNF141, RNF146, RNF157-AS1, RNF166, RNF167, RNF168, RNF185, RNF19A,
RNF19B, RNF2, RNF20, RNF213-AS1, RNF215, RNF216, RNF216P1, RNF220, RNF227, RNF24, RNF31, RNF34, RNF38, RNF41, RNF43, RNF44, RNF5, RNF7, RNF8, RNFT2, RNGTT, RNH1, RNPEPL1, RNU1-38P, RNU11,
RNU12, RNU4-1, RNU4-2, RNU4ATAC, RNU5A-1, RNU5A-8P, RNU5B-1, RNU5D-1, RNU5E-1, RNU5E-4P, RNU5F-1, RNU6-1025P, RNU6-1102P, RNU6-1106P, RNU6-1160P, RNU6-1273P, RNU6-1276P, RNU6-1290P, RNU6-1301P, RNU6-1309P, RNU6-2, RNU6-237P, RNU6-316P, RNU6-323P, RNU6-409P,
RNU6-433P, RNU6-514P, RNU6-563P, RNU6-599P, RNU6-615P, RNU6-645P, RNU6-653P, RNU6-678P, RNU6-693P, RNU6-7, RNU6-728P, RNU6-745P, RNU6-813P, RNU6-826P, RNU6-874P, RNU6-880P, RNU6-883P, RNU6-9, RNU6-927P, RNU6-92P, RNU7-160P, RNU7-195P, RNU7-27P, RNU7-70P, RNVU1-14,
RNVU1-15, RNVU1-19, RNVU1-2, RNVU1-28, RNVU1-3, RNVU1-7, RNY1, RNY4P10, RO60, ROBO1, ROBO3, ROCK2, ROM1, ROR1, RORA-AS1, RP9, RP9P, RPA2, RPA3, RPAP1, RPAP3, RPE, RPF1, RPF2, RPGR,
RPGRIP1L, RPH3A, RPH3AL, RPL10A, RPL10P15, RPL11, RPL12, RPL13, RPL13P5, RPL15, RPL17, RPL17-C18orf32, RPL18, RPL21P18, RPL21P42, RPL21P43, RPL22, RPL22L1, RPL22P19, RPL23, RPL23A, RPL23AP18, RPL23AP21, RPL23AP42, RPL23AP82,
RPL23AP85, RPL24, RPL24P5, RPL26, RPL26L1, RPL26L1-AS1, RPL27, RPL27A, RPL29, RPL3, RPL30, RPL31, RPL31P24, RPL32, RPL32P22, RPL32P27, RPL34, RPL34-DT, RPL35AP17, RPL36, RPL36A, RPL36A-HNRNPH2, RPL37, RPL37A, RPL37A-DT,
RPL38, RPL39, RPL41, RPL4P6, RPL5, RPL6, RPL7A, RPL7AP47, RPL7P44, RPL9P14, RPLP0, RPLP0P2, RPLP2, RPP14, RPP30, RPPH1, RPRD1A, RPRD1B, RPRD2, RPS12, RPS13, RPS14, RPS15, RPS15A, RPS16,
RPS17, RPS19BP1, RPS20, RPS20P28, RPS24, RPS26, RPS27, RPS27A, RPS27L, RPS28, RPS29, RPS3A, RPS4X, RPS4XP14, RPS4Y1, RPS5, RPS6, RPS6KA1, RPS6KA2, RPS6KA3, RPS6KA5, RPS6KB2, RPS7, RPS9, RPSAP31,
RPTOR, RPUSD2, RRAGA, RRAGB, RRAGC, RRAGC-DT, RRAS, RRAS2, RRBP1, RREB1, RRM1, RRN3, RRP1, RRP15, RRP1B, RRP7A, RRP7BP, RRP8, RRP9, RRS1, RRS1-DT, RSAD1, RSBN1, RSBN1L, RSF1,
RSL1D1, RSL24D1, RSPH1, RSPH1-DT, RSPH10B, RSPH4A, RSPO2, RSRC2, RSRP1, RSU1, RTCA, RTCB, RTF2, RTKN, RTKN2, RTN3, RTN4, RTN4IP1, RTTN, RUFY1, RUFY2, RUFY4, RUMY1, RUNDC3A, RUNDC3B,
RUSC1, RUSC1-AS1, RUSF1, RUSF1-DT, RUVBL1, RWDD1, RWDD4, RXFP3, RXFP4, RXRB, RXYLT1, S100A11, S100A14, S100A16, S100A2, S100A4, S100PBP, SAA4, SAAL1, SAC3D1, SACK1D, SAE1, SAFB, SAFB2, SAGE1,
SALL1, SALL2, SAMD15, SAMD3, SAMD4A, SAMD4B, SAMD8, SAP18, SAP30, SAP30-DT, SAPCD1, SAR1A, SAR1B, SARAF, SARDH, SARNP, SARS1, SART3, SASH1, SAT1, SAT1-DT, SAT2, SATB2, SAXO1, SAXO2,
SAXO6, SBDS, SBF2, SBNO2, SC5D, SCAANT1, SCAF1, SCAF4, SCAF8, SCAI, SCAMP1, SCAMP1-AS1, SCAMP3, SCAMP4, SCAMP5, SCAND1, SCAND3, SCAND3-AS1, SCAP, SCAPER, SCARB1, SCARB2, SCARNA16, SCARNA17, SCARNA2,
SCAT1, SCAT8, SCD, SCFD1, SCFD2, SCG2, SCG3, SCG5, SCGB2B2, SCGN, SCIRT, SCLT1, SCLY, SCN1A, SCN2A, SCN3B, SCN4A, SCN4B, SCN9A, SCNN1A, SCNN1G, SCO1, SCO2, SCOC, SCP2,
SCRN2, SCRN3, SCRT1, SCTR-AS1, SCUBE2, SCYL3, SDAD1, SDC1, SDC2, SDC4, SDCBP, SDCBP2, SDF2L1, SDHA, SDHAF3, SDHAP1, SDHB, SDHC, SDHD, SDK2, SDR39U1, SEC11C, SEC13, SEC14L1, SEC14L4,
SEC22A, SEC22B, SEC22C, SEC23A, SEC23A-AS1, SEC23IP, SEC24A, SEC31A, SEC61A1, SEC61A2, SEC62, SEC63, SECISBP2L, SECTM1, SEH1L, SEL1L, SELENOF, SELENOH, SELENOI, SELENOK, SELENOM, SELENOOLP, SELENOP, SELENOS, SELENOT,
SEM1, SEMA3B, SEMA3D, SEMA4B, SEMA4C, SEMA4G, SEMA6A, SEMA6C, SENP2, SENP3, SENP5, SENP6, SENP8, SEPTIN1, SEPTIN10, SEPTIN11, SEPTIN2, SEPTIN7, SEPTIN7-DT, SEPTIN7P1, SEPTIN7P13, SEPTIN7P2, SEPTIN7P9, SEPTIN8, SEPTIN9,
SERAC1, SERF2, SERGEF, SERHL2, SERINC1, SERINC5, SERP1, SERPINA1, SERPINA10, SERPINA11, SERPINA12, SERPINA6, SERPINA7, SERPINB1, SERPINB6, SERPINB9, SERPINC1, SERPIND1, SERPINE1, SERPINI1, SERTAD2, SERTAD3, SESN1, SESN2, SESN3,
SETD2, SETD5, SETDB1, SETDB2, SEZ6, SEZ6L2, SF1, SF3A2, SF3A3, SF3B1, SF3B5, SF3B6, SFI1, SFPQ, SFR1, SFSWAP, SFT2D1, SFT2D3, SFXN4, SFXN4P1, SFXN5, SGCE, SGK1, SGK2, SGMS1,
SGO1, SGO2, SGPP1, SGSM3, SGTA, SGTB, SH2B1, SH2B3, SH2D3C, SH2D5, SH2D6, SH3BGRL3, SH3BP1, SH3BP4, SH3D19, SH3GL1, SH3GLB1, SH3GLB2, SH3KBP1, SH3PXD2A, SH3PXD2B, SH3RF2, SH3YL1, SHANK2, SHB,
SHBG, SHF, SHFL, SHH, SHISA5, SHLD1, SHLD2, SHLD3, SHMT1, SHOC2, SHPRH, SIAE, SIAH1, SIAH2, SIDT2, SIGIRR, SIGMAR1, SIK2, SIKE1, SIL1, SIN3A, SIN3B, SINHCAF, SIPA1, SIPA1L1,
SIPA1L3, SIRT1, SIRT4, SIRT5, SIRT6, SIX1, SIX4, SKA3, SKAP1, SKAP2, SKI, SKIC2, SKIC3, SKIC8, SKIDA1, SKOR1-AS1, SKP1, SKP2, SLBP, SLC10A7, SLC11A1, SLC11A2, SLC12A1, SLC12A2, SLC12A2-DT,
SLC12A4, SLC12A6, SLC13A3, SLC14A1, SLC14A2, SLC15A4, SLC16A1, SLC16A10, SLC16A3, SLC16A5, SLC16A6, SLC17A1, SLC17A2, SLC17A5, SLC17A6, SLC17A9, SLC18B1, SLC19A2, SLC19A3, SLC1A4, SLC1A5, SLC20A1, SLC22A10, SLC22A11, SLC22A23,
SLC22A25, SLC22A31, SLC22A4, SLC22A5, SLC22A8, SLC22A9, SLC23A1, SLC25A1, SLC25A10, SLC25A11, SLC25A12, SLC25A13, SLC25A16, SLC25A18, SLC25A20, SLC25A22, SLC25A25, SLC25A26, SLC25A28, SLC25A30, SLC25A32, SLC25A36, SLC25A37, SLC25A38, SLC25A39,
SLC25A4, SLC25A40, SLC25A44, SLC25A45, SLC25A51, SLC25A53, SLC25A6, SLC26A11, SLC26A2, SLC26A6, SLC27A2, SLC27A3, SLC27A4, SLC27A5, SLC28A2-AS1, SLC2A11, SLC2A2, SLC2A3, SLC2A4, SLC2A4RG, SLC2A9, SLC2A9-AS1, SLC30A5, SLC30A6, SLC30A6-DT,
SLC30A9, SLC31A1, SLC31A2, SLC33A1, SLC34A1, SLC35A3, SLC35A4, SLC35B1, SLC35B2, SLC35B3, SLC35B4, SLC35D1, SLC35D2, SLC35D4, SLC35F2, SLC35F5, SLC35G2, SLC35H1, SLC36A1, SLC36A4, SLC37A2, SLC37A3, SLC37A4, SLC38A1, SLC38A11,
SLC38A12, SLC38A2, SLC38A4, SLC38A4-AS1, SLC38A6, SLC38A9, SLC39A10, SLC39A11, SLC39A13, SLC39A14, SLC39A3, SLC39A6, SLC39A7, SLC39A8, SLC39A9, SLC3A2, SLC40A1, SLC41A1, SLC41A2, SLC41A3, SLC41A3-AS1, SLC43A1, SLC44A1, SLC44A4, SLC45A4,
SLC47A1, SLC49A3, SLC49A4, SLC4A7, SLC4A8, SLC4A8-AS1, SLC50A1, SLC51A, SLC51B, SLC5A10, SLC5A2, SLC60A2, SLC60A2-DT, SLC61A1, SLC66A3, SLC67A1, SLC67A2, SLC68A1, SLC6A12, SLC6A6, SLC71A1, SLC71A2, SLC71A3P, SLC75A1, SLC7A11,
SLC7A2, SLC7A5, SLC7A6, SLC7A6OS, SLC7A7, SLC8A2, SLC9A1, SLC9A5, SLC9A8, SLC9B1, SLC9B2, SLC9D1, SLCO2A1, SLCO2B1, SLCO3A1, SLF2, SLFN12, SLIRP, SLIT3, SLMAP, SLTM, SLU7, SLX4, SLX9, SMAD2,
SMAD3, SMAD3-AS1, SMAD4, SMAD5, SMAD6, SMAD7, SMAP1, SMAP2, SMARCA2, SMARCA4, SMARCA5, SMARCAD1, SMARCAD1-DT, SMARCC2, SMARCD1, SMARCD2, SMC1A, SMC2, SMC3, SMC4, SMC5, SMC6, SMCO4, SMG1, SMG1P3,
SMG1P5, SMG5, SMG6, SMG7, SMG7-AS1, SMG8, SMIM10L1, SMIM10L2B, SMIM12, SMIM13, SMIM14, SMIM14-DT, SMIM15, SMIM20, SMIM24, SMIM26, SMIM30, SMIM35, SMIM5, SMIM7, SMLR1, SMNDC1, SMO, SMPD1, SMPD3,
SMPD4, SMTN, SMU1, SMURF2, SMYD2, SMYD5, SNAI1, SNAI3-AS1, SNAP23, SNAP25-AS1, SNAP29, SNAP47, SNAPC1, SNAPC3, SNAPC4, SNAPIN, SNCB, SNHG1, SNHG10, SNHG11, SNHG16, SNHG17, SNHG20, SNHG25, SNHG29,
SNHG3, SNHG31, SNHG32, SNHG33, SNHG4, SNHG5, SNHG8, SNIP1, SNORA13, SNORA21, SNORA24, SNORA26, SNORA3A, SNORA48, SNORA50C, SNORA57, SNORA60, SNORA74C-1, SNORA7A, SNORD101, SNORD104, SNORD118, SNORD121B, SNORD12C, SNORD13,
SNORD25, SNORD26, SNORD27, SNORD3J, SNORD42B, SNORD43, SNORD45C, SNORD48, SNORD49A, SNORD54, SNORD58B, SNORD84, SNRNP25, SNRNP27, SNRNP35, SNRNP48, SNRPA, SNRPA1, SNRPA1-DT, SNRPB, SNRPB2, SNRPC, SNRPD1, SNRPD3, SNRPE,
SNRPF, SNRPF-DT, SNRPG, SNTB2, SNTG1, SNU13, SNUPN, SNW1, SNX1, SNX10, SNX10-AS1, SNX13, SNX14, SNX16, SNX17, SNX18, SNX19, SNX21, SNX24, SNX27, SNX29, SNX3, SNX30, SNX30-DT, SNX31,
SNX33, SNX4, SNX5, SOAT2, SOCS2, SOCS3, SOCS3-DT, SOCS4, SOCS5, SOCS6, SOCS7, SOD1, SOD2, SON, SORBS1, SORBS2, SORBS3, SORD, SORD2P, SORL1, SORT1, SOS1, SOS2, SOWAHC, SOX12,
SOX2, SOX2-OT, SOX5, SOX6, SOX9, SOX9-AS1, SP100, SP140L, SP3, SP4, SP5, SP6, SP7, SPA17, SPACA5, SPAG1, SPAG16, SPAG4, SPAG7, SPAG8, SPAG9, SPART, SPAST, SPATA1, SPATA12,
SPATA13, SPATA20, SPATA6, SPATA6L, SPATA7, SPATS2, SPC25, SPCS1, SPCS2, SPDL1, SPECC1, SPECC1-DT, SPECC1L, SPECC1L-ADORA2A, SPEF1, SPEF2, SPEG, SPG11, SPG21, SPHK1, SPHK2, SPICE1, SPICP4, SPIDR, SPIN2B,
SPIN3, SPIRE2, SPMIP6, SPOCD1, SPOCK2, SPON2, SPOP, SPOPL, SPOUT1, SPPL2A, SPPL3, SPRED1, SPRED2, SPRING1, SPRY1, SPRY2, SPRY4, SPRYD3, SPRYD4, SPRYD7, SPTB, SPTBN1, SPTBN4, SPTLC1, SPTLC2,
SPTSSA, SPTY2D1, SQOR, SQSTM1, SRA1, SRARP, SRBD1, SRC, SRCIN1, SRD5A1, SREBF1, SREBF2, SREK1IP1, SRF, SRFBP1, SRGAP1, SRGAP2, SRGAP3, SRI, SRP14, SRP14-DT, SRP19, SRP68, SRP72, SRP72P2,
SRP9, SRPK1, SRPRA, SRR, SRRM1, SRRM2, SRRM3, SRRT, SRSF1, SRSF10, SRSF11, SRSF2, SRSF3, SRSF4, SRSF5, SRSF6, SRSF7, SRXN1, SS18, SSB, SSBP1, SSNA1, SSR1, SSR3, SSR4,
SSTR5, SSTR5-AS1, SSU72, SSU72-AS1, SSUH2, ST13, ST20, ST20-MTHFS, ST3GAL1, ST3GAL2, ST3GAL6, ST6GAL1, ST6GALNAC6, ST7-AS1, ST7-OT4, ST7L, STAB1, STAG1, STAG1-DT, STAG2, STAG3L3, STAG3L5P, STAM2, STAMBP, STAP2,
STAR, STARD10, STARD13, STARD3, STARD3NL, STARD4, STARD6, STARD9, STAT1, STAT2, STAT3, STAT4, STAT6, STAU1, STAU2, STEAP1, STEAP2, STEAP2-AS1, STEEP1, STIL, STIM1, STIM2, STIM2-AS1, STIMATE, STIMATE-MUSTN1,
STK10, STK11, STK11IP, STK17A, STK25, STK3, STK33, STK38, STK38L, STK4, STK4-DT, STMN1, STMN3, STMP1, STN1, STOML1, STOML2, STON2, STPG1, STPG2, STRADB, STRAP, STRBP, STRIP1, STRN,
STRN3, STT3B, STUM, STX10, STX16, STX16-NPEPL1, STX17, STX18, STX18-AS1, STX1B, STX3, STX5, STX5-DT, STX6, STX8, STXBP3, STXBP4, STXBP5, STXBP5-AS1, STXBP5L, STYX, STYXL1, SUB1, SUCLA2, SUCLA2-AS1,
SUCLG1, SUCLG2, SUCLG2-DT, SUCO, SUDS3, SUFU, SUGCT, SUGP1, SUGT1P3, SULF2, SULT1A2, SULT1C2, SULT2A1, SULT6B1, SUMO1, SUMO2, SUN2, SUN3, SUOX, SUPT3H, SUPT4H1, SUPT5H, SUSD2, SUZ12, SVIL,
SVIP, SVOP, SWAP70, SYBU, SYCE3, SYCP2, SYDE2, SYF2, SYMPK, SYN1, SYN3, SYNCRIP, SYNGR2, SYNGR4, SYNJ1, SYNJ2BP, SYNJ2BP-COX16, SYNM, SYNRG, SYP, SYPL1, SYS1, SYT1, SYT11, SYT12,
SYT14, SYT17, SYT7, SYT9-AS1, SZRD1, TAB1, TAB2, TAB3, TACC1, TACC2, TACO1, TACR1-AS1, TADA1, TAF1, TAF10, TAF11, TAF12, TAF1A, TAF1A-AS1, TAF1B, TAF1C, TAF1D, TAF2, TAF3, TAF4,
TAF5, TAFA2, TAFA4, TAFA5, TALDO1, TAMALIN, TAMM41, TANGO6, TANK, TAOK1, TAOK2, TAOK3, TAP2, TAPT1, TARS1, TARS2, TARS3, TAS1R1, TAS2R19, TASOR, TASOR2, TASP1, TAT-AS1, TATDN3, TAX1BP1,
TBC1D1, TBC1D12, TBC1D13, TBC1D15, TBC1D16, TBC1D17, TBC1D19, TBC1D20, TBC1D22A, TBC1D22B, TBC1D23, TBC1D25, TBC1D31, TBC1D4, TBC1D5, TBC1D8, TBC1D8-AS1, TBC1D9, TBCA, TBCB, TBCCD1, TBCD, TBCEL, TBCK, TBL1X,
TBL1XR1, TBL3, TBP, TBPL1, TBX15, TBX3, TBX6, TCAF1, TCAIM, TCAM1P, TCEA1, TCEA2, TCEANC2, TCERG1, TCF12, TCF19, TCF3, TCF7L2, TCFL5, TCIM, TCIRG1, TCOF1, TCP1, TCP11L1, TCTA,
TCTN1, TCTN3, TDG, TDP1, TDP2, TDRD10, TDRD3, TDRD7, TEAD1, TEAD4, TECPR1, TECR, TEDC2, TEF, TEFM, Telomerase-vert, TEN1, TEN1-CDK3, TENM3, TENT4B, TENT5B, TEP1, TEPSIN, TERC, TERF1,
TERF2, TES, TESC, TESK1, TESK2, TET1, TET3, TEX10, TEX14BP, TEX2, TEX261, TEX264, TEX30, TFAM, TFDP2, TFE3, TFEB, TFF1, TFG, TFPI, TFR2, TFRC, TGDS, TGFA, TGFB1,
TGFB3, TGFBI, TGFBR2, TGFBR3, TGIF1, TGIF2, TGILR, TGM2, TGM4, TGOLN2, THADA, THAP1, THAP11, THAP12, THAP2, THAP4, THAP5, THAP6, THAP9, THAP9-AS1, THBS1, THBS4, THBS4-AS1, THEM4, THG1L,
THNSL1, THOC2, THOC3, THOC5, THOC7, THOP1, THRAP3, THRB, THSD4, THTPA, THUMPD1, THUMPD3, THUMPD3-AS1, TIAL1, TICRR, TIFA, TIGAR, TIGD1, TIGD2, TIGD4, TIGD5, TIGD6, TIGIT, TIMM10, TIMM10B,
TIMM13, TIMM17A, TIMM21, TIMM23, TIMM23B, TIMM29, TIMM44, TIMM8B, TIMP1, TIMP3, TINAGL1, TINF2, TIPARP, TIPIN, TIPRL, TIRAP, TJAP1, TJP1, TJP3, TK1, TKT, TLCD1, TLCD3B, TLCD4, TLCD5,
TLDC2, TLE1, TLE2, TLE3, TLE6, TLK1, TLK2, TLL2, TLN1, TLNRD1, TLX2, TM2D1, TM2D2, TM2D3, TM4SF19-AS1, TM4SF4, TM4SF5, TM7SF2, TM9SF2, TM9SF4, TMA16, TMBIM1, TMBIM4, TMBIM6, TMC1,
TMC4, TMC5-AS1, TMC6, TMC7, TMC8, TMCC1, TMCC2, TMCC3, TMCO1, TMCO2, TMCO6, TMED1, TMED10, TMED3, TMED5, TMED6, TMED7, TMED7-TICAM2, TMED8, TMEM101, TMEM102, TMEM106B, TMEM106C, TMEM11, TMEM11-DT,
TMEM116, TMEM120A, TMEM120B, TMEM121, TMEM123, TMEM123-DT, TMEM126A, TMEM126B, TMEM127, TMEM131L, TMEM132A, TMEM132B, TMEM134, TMEM135, TMEM138, TMEM140, TMEM141, TMEM143, TMEM144, TMEM147, TMEM147-AS1, TMEM14A, TMEM14B, TMEM14B-DT, TMEM14C,
TMEM150A, TMEM161B, TMEM161B-DT, TMEM167A, TMEM167B, TMEM168, TMEM170A, TMEM170B, TMEM175, TMEM177, TMEM179B, TMEM18, TMEM18-DT, TMEM181, TMEM182, TMEM183A, TMEM184A, TMEM184C, TMEM186, TMEM191A, TMEM191B, TMEM191C, TMEM198, TMEM198B, TMEM200A,
TMEM208, TMEM209, TMEM212, TMEM214, TMEM217, TMEM222, TMEM230, TMEM231, TMEM232, TMEM242, TMEM245, TMEM248, TMEM250, TMEM254, TMEM255A, TMEM256, TMEM259, TMEM260, TMEM263, TMEM263-DT, TMEM268, TMEM272, TMEM30A-DT, TMEM33, TMEM37,
TMEM38A, TMEM39A, TMEM41A, TMEM41B, TMEM42, TMEM43, TMEM44, TMEM45A, TMEM45B, TMEM50A, TMEM50B, TMEM51, TMEM52, TMEM59, TMEM60, TMEM62, TMEM63A, TMEM63B, TMEM65, TMEM67, TMEM69, TMEM72-AS1, TMEM79, TMEM82, TMEM86B,
TMEM87A, TMEM87B, TMEM8B, TMEM91, TMEM98, TMEM9B, TMF1, TMIGD3, TMLHE, TMOD3, TMPO-AS1, TMPPE, TMPRSS6, TMPRSS9, TMSB4XP4, TMT1B, TMTC2, TMTC3, TMTC4, TMX1, TMX3, TMX4, TNFAIP2, TNFAIP3, TNFRSF10B,
TNFRSF10C, TNFRSF10D, TNFRSF11A, TNFRSF12A, TNFRSF14, TNFRSF21, TNFRSF8, TNFSF12, TNFSF12-TNFSF13, TNFSF4, TNIP1, TNK2, TNKS, TNKS2, TNKS2-DT, TNNC2, TNNI2, TNNT1, TNPO1, TNPO2, TNRC18, TNRC6A, TNRC6B, TNRC6C, TNRC6C-AS1,
TNS2, TNS2-AS1, TNS3, TNXB, TOB1, TOB1-AS1, TOB2, TOGARAM1, TOM1, TOM1L1, TOM1L2, TOMM20, TOMM20L, TOMM22, TOMM34, TOMM40, TOMM5, TOMM6, TOMM7, TOMM70, TOP1, TOP2A, TOP2B, TOP3B, TOP6BL,
TOR1A, TOR1AIP1, TOR1AIP2, TOR1B, TOR2A, TOR4A, TOX4, TP53, TP53BP1, TP53TG1, TPCN1, TPCN2, TPD52L1, TPD52L2, TPGS1, TPH2, TPI1, TPK1, TPM1, TPM4, TPMT, TPP1, TPP2, TPR, TPRA1,
TPRG1, TPRKB, TPRN, TPST1, TPT1, TRA2A, TRA2B, TRADD, TRAF3IP2, TRAF3IP2-AS1, TRAF6, TRAFD1, TRAIP, TRAK1, TRAK2, TRAM1, TRAPPC1, TRAPPC11, TRAPPC12, TRAPPC13, TRAPPC14, TRAPPC2, TRAPPC5, TRAPPC6A, TRAPPC6B,
TRAPPC8, TRAPPC9, TRBV14, TRBV29OR9-2, TRBV8-1, TRCR1, TRDMT1, TREH, TRGV1, TRGV7, TRIAP1, TRIB1, TRIB3, TRIM13, TRIM15, TRIM21, TRIM23, TRIM24, TRIM26, TRIM27, TRIM28, TRIM29, TRIM31, TRIM33, TRIM35,
TRIM36, TRIM38, TRIM41, TRIM44, TRIM46, TRIM47, TRIM50, TRIM52, TRIM59, TRIM59-IFT80, TRIM67, TRIO, TRIP10, TRIP11, TRIP12, TRIP4, TRIQK, TRIR, TRMT1, TRMT10C, TRMT11, TRMT2A, TRMT5, TRMT6, TRMT61A,
TRMT61B, TRMU, TRNAU1AP, TRNP1, TRNT1, TROAP, TRPC1, TRPC4AP, TRPC7, TRPV2, TRPV3, TSC1, TSC2, TSC22D1, TSC22D2, TSC22D4, TSEN34, TSEN54, TSFM, TSGA10, TSHR, TSHZ1, TSKU, TSKU-AS1, TSN,
TSNAXIP1, TSPAN1, TSPAN13, TSPAN19, TSPAN3, TSPAN31, TSPAN4, TSPAN8, TSPEAR-AS1, TSPYL1, TSPYL2, TSPYL4, TSSK3, TST, TSTD2, TTBK2, TTC1, TTC12-DT, TTC13, TTC14, TTC14-DT, TTC17, TTC19, TTC21A, TTC21B,
TTC23L, TTC23L-AS1, TTC27, TTC28, TTC28-AS1, TTC3, TTC32, TTC34, TTC39A, TTC39C, TTC4, TTC41P, TTC5, TTC7A, TTC7B-AS1, TTC8, TTI2, TTK, TTL, TTLL1, TTLL11, TTLL12, TTLL13, TTLL4, TTLL5,
TTLL6, TTR, TUBA1B, TUBA3FP, TUBA4A, TUBB, TUBB2A, TUBB3, TUBGCP3, TUBGCP4, TUBGCP5, TUFM, TUFT1, TULP3, TULP4, TUT1, TUT4, TVP23B, TVP23C, TVP23C-CDRT4, TWF2-DT, TWSG1, TXLNA, TXLNG, TXN,
TXNDC11, TXNDC12, TXNDC15, TXNDC16, TXNDC17, TXNDC5, TXNDC9, TXNIP, TXNL1, TXNL4A, TXNL4B, TXNRD1, TXNRD2, TYMS, TYRO3, TYSND1, TYW1, TYW1B, TYW3, TYW5, TZMP1, U2AF2, U2SURP, U2SURP-AS1, U47924.2,
U8, U91324.1, UACA, UAP1, UBA1, UBA2, UBA3, UBA5, UBA52, UBA6, UBA6-DT, UBA7, UBAC2-AS1, UBALD1, UBALD2, UBAP1, UBAP2, UBAP2L, UBASH3B, UBB, UBC, UBE2A, UBE2B, UBE2C, UBE2D2,
UBE2D3, UBE2E3, UBE2F, UBE2F-SCLY, UBE2G2, UBE2I-AS1, UBE2J1, UBE2L3, UBE2M, UBE2N, UBE2O, UBE2Q1, UBE2Q2P1, UBE2S, UBE2T, UBE2V1, UBE2V1P4, UBE2V2, UBE2W, UBE2Z, UBE3A, UBE3D, UBE4A, UBFD1, UBL3,
UBL5, UBL7, UBL7-DT, UBN2, UBOX5, UBQLN1, UBQLN4, UBR1, UBR2, UBR3, UBR4, UBR5, UBR7, UBTF, UBXN2A, UBXN2B, UBXN4, UBXN6, UBXN7, UCHL3, UCHL5, UEVLD, UFM1, UGCG, UGDH,
UGDH-AS1, UGGT1, UGP2, UGT2A3, UGT2B10, UGT2B11, UGT2B11-AS1, UGT2B4, UGT2B7, UHMK1, UHRF2, UICLM, UIMC1, ULK4, UMAD1, UMODL1, UNC13A, UNC13B, UNC45A, UNC79, UNC80, UNG, UNKL, UNKL-AS1, UPF1,
UPF2, UPF3B, UPP2, UPP2-IT1, UQCC1, UQCC3, UQCC5, UQCC6, UQCRB, UQCRFS1-DT, UQCRQ, URAHP, URB1, URGCP, URM1, UROD, USF2, USF3, USHBP1, USO1, USP1, USP10, USP12, USP13, USP15,
USP2, USP2-AS1, USP20, USP22, USP24, USP25, USP3, USP30, USP32, USP33, USP34, USP34-DT, USP37, USP38, USP38-DT, USP39, USP40, USP42, USP43, USP44, USP47, USP48, USP53, USP54, USP6NL,
USP7, USP8, USPL1, UTP11, UTP14A, UTP15, UTP18, UTP23, UTP25, UTP3, UTP6, UTRN, UTS2B, UVRAG, UVSSA, UXS1, VAC14, VAMP1, VAMP3, VAMP4, VAMP7, VAMP8, VAPB, VARS1, VARS2,
VASN, VASP, VAV3, VAX2, VCF1, VCPIP1, VCPKMT, VEGFA, VEGFB, VESTAR, VEZF1, VGF, VGLL4, VHL, VIL1, VILL, VIPAS39, VIRMA, VIRMA-DT, VKORC1, VKORC1L1, VMAC, VMP1, VN1R13P, VNN3P,
VOPP1, VPS13C, VPS13D, VPS16, VPS18, VPS25, VPS26A, VPS26C, VPS28, VPS29, VPS33A, VPS33B, VPS33B-DT, VPS35, VPS35L, VPS36, VPS37A, VPS37B, VPS37C, VPS41, VPS45, VPS4A, VPS4B, VPS50, VPS51,
VPS53, VPS54, VPS72, VPS8, VRK1, VRK2, VRK3, VRTN, VSIG10, VSNL1, VSTM2A, VTA1, VTN, VTRNA1-1, VTRNA1-2, VTRNA1-3, VWA1, VWA7, VWA8, VWA8-AS1, VWC2L, WAPL, WARS1, WAS, WASF1,
WASHC2C, WASHC2FP, WASHC3, WASHC5, WASL, WASL-DT, WBP11, WBP2, WBP4, WDFY1, WDFY2, WDHD1, WDPCP, WDR1, WDR11, WDR11-DT, WDR12, WDR18, WDR19, WDR20, WDR24, WDR25, WDR27, WDR33, WDR35,
WDR36, WDR37, WDR41, WDR43, WDR44, WDR45B, WDR47, WDR5, WDR53, WDR55, WDR59, WDR5B, WDR5B-DT, WDR7, WDR70, WDR73, WDR74, WDR76, WDR77, WDR81, WDR82, WDR86, WDR86-AS1, WDR87, WDR89,
WDR93, WEE2-AS1, WFDC3, WFIKKN1, WHAMM, WHRN, WHSC1L2P, WIPF2, WNK1, WNK4, WNT2B, WNT3, WNT9B, WRAP53, WRNIP1, WSB1, WSB2, WTAP, WTIP, WWC1, WWC2, WWC2-AS2, WWC3, WWOX, WWOX-AS2,
WWP1, WWP2, WWTR1, XBP1, XKR4-AS1, XKR9, XPA, XPC, XPNPEP1, XPNPEP3, XPO1, XPO6, XPO7, XPOT, XPOTP1, XPR1, XRCC2, XRCC3, XRCC4, XRCC5, XRN1, XRN2, XRRA1, XTBD1, XXYLT1,
XYLB, YAE1, YAE1-DT, YAF2, YARS1, YARS2, YBEY, YBX1, YBX2, YBX3, YDJC, YIF1A, YIF1B, YIPF1, YIPF2, YIPF4, YIPF5, YJU2, YJU2B, YKT6, YLPM1, YME1L1, YOD1, YPEL2, YPEL3,
YPEL3-DT, YPEL5, YRDC, YRDCP1, YTHDC1, YWHAB, YWHAE, YWHAG, YWHAH, YWHAQ, YWHAZ, YY1AP1, Y_RNA, Z82244.2, Z93241.1, Z93930.2, Z93930.3, Z94721.1, Z99572.1, ZAP70, ZAR1L, ZBBX, ZBED11, ZBED6, ZBED8,
ZBTB1, ZBTB10, ZBTB11, ZBTB11-AS1, ZBTB20, ZBTB21, ZBTB22, ZBTB24, ZBTB25, ZBTB26, ZBTB33, ZBTB35, ZBTB37, ZBTB38, ZBTB40, ZBTB41, ZBTB43, ZBTB45, ZBTB49, ZBTB9, ZC2HC1A, ZC2HC1C, ZC3H10, ZC3H11A, ZC3H12A,
ZC3H13, ZC3H15, ZC3H3, ZC3H4, ZC3H6, ZC3H7A, ZC3H7B, ZC3HAV1, ZC3HC1, ZC4H2, ZCCHC10, ZCCHC2, ZCCHC24, ZCCHC4, ZCCHC7, ZCCHC9, ZCWPW1, ZCWPW2, ZDHHC14, ZDHHC16, ZDHHC18, ZDHHC20, ZDHHC3, ZDHHC4, ZDHHC5,
ZDHHC8BP, ZEB1, ZEB1-AS1, ZER1, ZFAND1, ZFAND2B, ZFAND4, ZFAND6, ZFAS1, ZFC3H1, ZFHX2, ZFHX3-AS1, ZFP14, ZFP30, ZFP36, ZFP36L1, ZFP36L2, ZFP37, ZFP64, ZFP69, ZFP90, ZFPL1, ZFPM1, ZFR, ZFTRAF1,
ZFYVE19, ZFYVE21, ZFYVE26, ZFYVE27, ZG16B, ZGPAT, ZGRF1, ZIM2, ZIM2-AS1, ZKSCAN1, ZKSCAN2, ZKSCAN4, ZKSCAN5, ZKSCAN8, ZMAT1, ZMAT2, ZMIZ1, ZMIZ1-AS1, ZMPSTE24, ZMYM1, ZMYM5, ZMYND11, ZMYND19, ZMYND8, ZNF100,
ZNF107, ZNF112, ZNF12, ZNF121, ZNF133, ZNF134, ZNF136, ZNF14, ZNF140, ZNF142, ZNF143, ZNF143-AS1, ZNF148, ZNF155, ZNF16, ZNF160, ZNF165, ZNF169, ZNF174, ZNF181, ZNF182, ZNF184, ZNF185, ZNF189, ZNF19,
ZNF195, ZNF20, ZNF200, ZNF205, ZNF207, ZNF212, ZNF213, ZNF213-AS1, ZNF214, ZNF217, ZNF219, ZNF22-AS1, ZNF221, ZNF223, ZNF224, ZNF225, ZNF225-AS1, ZNF226, ZNF227, ZNF23, ZNF232, ZNF232-AS1, ZNF234, ZNF235, ZNF24,
ZNF248, ZNF25, ZNF25-DT, ZNF251, ZNF252P, ZNF252P-AS1, ZNF253, ZNF256, ZNF26, ZNF260, ZNF263, ZNF267, ZNF268, ZNF271P, ZNF274, ZNF277, ZNF28, ZNF280A, ZNF280B, ZNF280C, ZNF280D, ZNF281, ZNF282, ZNF285, ZNF286A,
ZNF286B, ZNF292, ZNF296, ZNF3, ZNF30, ZNF300, ZNF304, ZNF317, ZNF318, ZNF321P, ZNF322, ZNF326, ZNF329, ZNF331, ZNF337, ZNF33A, ZNF34, ZNF341, ZNF341-AS1, ZNF343, ZNF346, ZNF350, ZNF354A, ZNF354B, ZNF367,
ZNF37A, ZNF382, ZNF383, ZNF385A, ZNF391, ZNF394, ZNF398, ZNF408, ZNF410, ZNF416, ZNF417, ZNF419, ZNF420, ZNF425, ZNF426, ZNF426-DT, ZNF430, ZNF433, ZNF433-AS1, ZNF436, ZNF436-AS1, ZNF439, ZNF441, ZNF445, ZNF449,
ZNF451, ZNF460, ZNF461, ZNF468, ZNF473, ZNF48, ZNF484, ZNF486, ZNF490, ZNF491, ZNF493, ZNF496, ZNF501, ZNF503, ZNF503-AS1, ZNF503-AS2, ZNF507, ZNF510, ZNF511, ZNF512, ZNF518A, ZNF519, ZNF524, ZNF525, ZNF526,
ZNF527, ZNF529, ZNF529-AS1, ZNF543, ZNF544, ZNF548, ZNF549, ZNF552, ZNF554, ZNF555, ZNF557, ZNF559, ZNF559-ZNF177, ZNF561, ZNF561-AS1, ZNF563, ZNF564, ZNF565, ZNF567, ZNF572, ZNF574, ZNF575, ZNF579, ZNF580, ZNF581,
ZNF583, ZNF585A, ZNF585B, ZNF587B, ZNF589, ZNF594, ZNF594-DT, ZNF596, ZNF597, ZNF599, ZNF600, ZNF605, ZNF606-AS1, ZNF609, ZNF610, ZNF611, ZNF613, ZNF615, ZNF620, ZNF621, ZNF623, ZNF624, ZNF625, ZNF626, ZNF638,
ZNF644, ZNF646, ZNF649, ZNF652, ZNF653, ZNF658, ZNF66, ZNF664, ZNF668, ZNF669, ZNF670, ZNF670-ZNF695, ZNF674, ZNF674-AS1, ZNF680, ZNF684, ZNF687, ZNF688, ZNF689, ZNF69, ZNF691, ZNF691-DT, ZNF692, ZNF692-DT, ZNF695,
ZNF697, ZNF7, ZNF70, ZNF700, ZNF703, ZNF704, ZNF706, ZNF708, ZNF71, ZNF710, ZNF714, ZNF721, ZNF737, ZNF740, ZNF746, ZNF75D, ZNF76, ZNF763, ZNF764, ZNF766, ZNF767P, ZNF773, ZNF775, ZNF775-AS1, ZNF776,
ZNF780A, ZNF781, ZNF782, ZNF783, ZNF787, ZNF789, ZNF79, ZNF791, ZNF792, ZNF799, ZNF8, ZNF8-DT, ZNF8-ERVK3-1, ZNF808, ZNF81, ZNF814, ZNF816, ZNF816-ZNF321P, ZNF821, ZNF827, ZNF83, ZNF830, ZNF839, ZNF84, ZNF84-DT,
ZNF843, ZNF844, ZNF845, ZNF862, ZNF875, ZNF879, ZNF888, ZNF892, ZNF90, ZNF91, ZNF92, ZNFX1, ZNG1A, ZNG1B, ZNG1C, ZNG1F, ZNHIT2, ZNHIT3, ZNHIT6, ZNRD2, ZNRF1, ZNRF2, ZNRF3, ZNRF3-AS1, ZRANB2,
ZRANB2-DT, ZSCAN10, ZSCAN12, ZSCAN16, ZSCAN16-AS1, ZSCAN21, ZSCAN30, ZSCAN31, ZSCAN32, ZSCAN9, ZSWIM1, ZSWIM3, ZSWIM4, ZSWIM6, ZSWIM7, ZWINT, ZZEF1, ZZZ3
